adenylate cyclase-inhibiting dopamine receptor signaling pathway
Macaca mulatta, Gene Ontology annotations

An adenylate cyclase-inhibiting G protein-coupled receptor signaling pathway initiated by dopamine binding to its receptor, and ending with the regulation of a downstream cellular process.

Identifier: GO:0007195
Synonyms: dopamine receptor, adenylate cyclase inhibiting pathway; dopamine receptor, adenylyl cyclase inhibiting pathway; inhibition of adenylate cyclase activity by dopamine receptor signalling pathway
Parent terms: is a adenylate cyclase-inhibiting G protein-coupled receptor signaling pathway; is a G protein-coupled dopamine receptor signaling pathway
Aspect: biological process
Evidence codes: IBA biological aspect of ancestor; IEA electronic annotation

Genes annotated directly (6):
- DRD2 (dopamine receptor D2): involved in, IBA; IEA
- DRD3 (dopamine receptor D3): involved in, IBA; IEA
- DRD4 (dopamine receptor D4): involved in, IBA; IEA
- FLNA (filamin A): involved in, IEA
- GNAI1 (G protein subunit alpha i1): involved in, IEA
- GNAO1 (G protein subunit alpha o1): involved in, IEA
